Organism: Danio rerio
Source: FishEnrichr library Phenotype GeneRIF Predicted zscore
Set type: genes predicted for the term from their co-expression with genes already linked to it

Genes (101):
ncaph hcfc1a rac1a foxi1 amotl2a snai1a sae1 krt8 klf17 racgap1 vangl2 arf5 irx7 stm wnt11 ftr82 ctcf metap2b ism1 sox11b dpy30 ror2 tmprss4a pnn her7
cdt1 pard6gb akap12b sfrp1a rarab vgll4l her5 arf1 snw1 wnt5b cldnb hspb1 cdc6 gar1 cldne cnot8 rbmx vox asic4b selenoh grhl3 sox11a dvl2 st14a wls
etv5b gpc4 her1 fgfr1a ryk pou5f3 nucleolin sulf1 elavl1a smo id1 smad5 rbpja ezh2 acvr1l nog1 snu13b cyp26a1 cdkn1ca esco2 hdac1 slc43a1a tbx16 has2 tbxta
ajuba ccnd1 cdh1 ctnna1 mych gsc ssrp1a apela fbl sall4 bms1 elovl7b fzd7b dkc1 foxq1a yap1 lft1 cdc25b crabp2b alcamb etv4 ddx39ab foxa3 tjp3 dlx3b
smarca4a

Set: regulation of nodal signaling pathway
